GO term: vacuolar proton-transporting V-type ATPase, V0 domain
Species: Mus musculus
Database: Gene Ontology annotations
Description: The V0 domain of a proton-transporting V-type ATPase found in the vacuolar membrane.
Identifier: GO:0000220
Synonyms: vacuolar hydrogen ion-transporting ATPase V0 domain
Parent terms: is a proton-transporting V-type ATPase, V0 domain; part of vacuolar proton-transporting V-type ATPase complex
Aspect: cellular component
Evidence codes: IBA biological aspect of ancestor; IEA electronic annotation; ISS sequence or structural similarity

Genes annotated directly (7):
- Atp6v0a2 (ATPase, H+ transporting, lysosomal V0 subunit A2): part of, IEA
- Atp6v0e (ATPase, H+ transporting, lysosomal V0 subunit E): part of, IBA
- Atp6v0a4 (ATPase, H+ transporting, lysosomal V0 subunit A4): part of, IEA
- Rnasek (ribonuclease, RNase K): part of, ISS; IBA
- Atp6v0a1 (ATPase, H+ transporting, lysosomal V0 subunit A1): part of, IEA; ISS
- Atp6v0e2 (ATPase, H+ transporting, lysosomal V0 subunit E2): part of, ISS; IBA
- Tcirg1 (T cell, immune regulator 1, ATPase, H+ transporting, lysosomal V0 protein A3): part of, IEA

Genes annotated directly: part of, ISS (4):
- Atp6v0b (ATPase, H+ transporting, lysosomal V0 subunit B)
- Atp6v0d1 (ATPase, H+ transporting, lysosomal V0 subunit D1)
- Atp6v0c (ATPase, H+ transporting, lysosomal V0 subunit C)
- Atp6ap2 (ATPase, H+ transporting, lysosomal accessory protein 2)
